# 39 iModulon

Organism: Methylotuvimicrobium buryatense 5GB1
Source: iModulonDB, dataset modulome
Method: independent component analysis of an RNA expression compendium
Expression variance explained: 5.26%

Member genes:
- tatB (EQU24_RS00075): twin-arginine translocase subunit TatB [Intracellular trafficking, secretion, and vesicular transport]
- crp (EQU24_RS00105): cAMP-activated global transcriptional regulator CRP [Transcription]
- EQU24_RS00110: OsmC family protein [Post-translational modification, protein turnover, and chaperones]
- rpsU (EQU24_RS00505): 30S ribosomal protein S21 [Translation, ribosomal structure and biogenesis]
- EQU24_RS00510: GatB/YqeY domain-containing protein [Function unknown]
- EQU24_RS00950: hypothetical protein
- EQU24_RS01165: hypothetical protein [Energy production and conversion]
- umuD (EQU24_RS01175): translesion error-prone DNA polymerase V autoproteolytic subunit [Transcription]
- EQU24_RS01215: IS66 family transposase [Replication, recombination and repair]
- EQU24_RS01635: EAL domain-containing protein [Signal transduction mechanisms]
- EQU24_RS01765: DUF504 domain-containing protein [RNA processing and modification]
- EQU24_RS01895: sigma-70 family RNA polymerase sigma factor [Transcription]
- EQU24_RS02030: ribonuclease PH [Translation, ribosomal structure and biogenesis]
- EQU24_RS02055: TonB-dependent receptor [Inorganic ion transport and metabolism]
- EQU24_RS02090: transposase [Replication, recombination and repair]
- EQU24_RS02300: copper resistance protein NlpE [Cell wall/membrane/envelope biogenesis]
- EQU24_RS02365: hypothetical protein
- EQU24_RS02565: D-tyrosyl-tRNA(Tyr) deacylase [Translation, ribosomal structure and biogenesis]
- secB (EQU24_RS02660): protein-export chaperone SecB [Intracellular trafficking, secretion, and vesicular transport]
- EQU24_RS02780
- pyrF (EQU24_RS02800): orotidine-5'-phosphate decarboxylase [Nucleotide transport and metabolism]
- hcp (EQU24_RS03025): hydroxylamine reductase [Energy production and conversion]
- EQU24_RS03155: ATP-binding cassette domain-containing protein [Secondary metabolites biosynthesis, transport, and catabolism]
- EQU24_RS03520: hypothetical protein
- ectA (EQU24_RS03610): diaminobutyrate acetyltransferase [Transcription]
- ectB (EQU24_RS03615): diaminobutyrate--2-oxoglutarate transaminase [Amino acid transport and metabolism]
- EQU24_RS03620: ectoine synthase [Function unknown]
- EQU24_RS03665: DUF493 domain-containing protein [Function unknown]
- ispE (EQU24_RS03765): 4-(cytidine 5'-diphospho)-2-C-methyl-D-erythritol kinase [Nucleotide transport and metabolism]
- EQU24_RS03770
- EQU24_RS03775: ribose-phosphate diphosphokinase [Nucleotide transport and metabolism]
- EQU24_RS03780: 50S ribosomal protein L25/general stress protein Ctc [Translation, ribosomal structure and biogenesis]
- rpsL (EQU24_RS03850): 30S ribosomal protein S12 [Translation, ribosomal structure and biogenesis]
- rpsM (EQU24_RS03985): 30S ribosomal protein S13 [Translation, ribosomal structure and biogenesis]
- rpsK (EQU24_RS03990): 30S ribosomal protein S11 [Translation, ribosomal structure and biogenesis]
- rpsD (EQU24_RS03995): 30S ribosomal protein S4 [Translation, ribosomal structure and biogenesis]
- EQU24_RS04005: 50S ribosomal protein L17 [Translation, ribosomal structure and biogenesis]
- EQU24_RS04010: ferredoxin family protein [Energy production and conversion]
- EQU24_RS04175: UPF0149 family protein [Function unknown]
- rpmE (EQU24_RS04255): 50S ribosomal protein L31 [Translation, ribosomal structure and biogenesis]
- aroK (EQU24_RS04500): shikimate kinase AroK [Nucleotide transport and metabolism]
- EQU24_RS04585: type IV pilin protein [Intracellular trafficking, secretion, and vesicular transport]
- EQU24_RS04825: OmpH family outer membrane protein [Cell wall/membrane/envelope biogenesis]
- fabZ (EQU24_RS04830): 3-hydroxyacyl-ACP dehydratase FabZ [Lipid transport and metabolism]
- EQU24_RS05055: hypothetical protein
- rimP (EQU24_RS05225): ribosome maturation factor RimP [Translation, ribosomal structure and biogenesis]
- cobS (EQU24_RS05320): adenosylcobinamide-GDP ribazoletransferase [Coenzyme transport and metabolism]
- EQU24_RS05350: DUF29 domain-containing protein [Signal transduction mechanisms]
- EQU24_RS05385: aminotransferase class I/II-fold pyridoxal phosphate-dependent enzyme [Amino acid transport and metabolism]
- EQU24_RS05390: hypothetical protein
- efp (EQU24_RS05485): elongation factor P [Translation, ribosomal structure and biogenesis]
- EQU24_RS05640
- EQU24_RS05725: hypothetical protein
- EQU24_RS05765: hypothetical protein [Function unknown]
- coaD (EQU24_RS06005): pantetheine-phosphate adenylyltransferase [Coenzyme transport and metabolism]
- purE (EQU24_RS06115): 5-(carboxyamino)imidazole ribonucleotide mutase [Nucleotide transport and metabolism]
- EQU24_RS06280: RNA polymerase sigma factor
- EQU24_RS06315: hypothetical protein [Function unknown]
- EQU24_RS06355: acyl-CoA thioesterase [Lipid transport and metabolism]
- EQU24_RS06590: TrkA family potassium uptake protein [Inorganic ion transport and metabolism]
- EQU24_RS07060: hypothetical protein [Energy production and conversion]
- EQU24_RS07375
- thrS (EQU24_RS07380): threonine--tRNA ligase [Translation, ribosomal structure and biogenesis]
- EQU24_RS07445: DUF4007 family protein [Function unknown]
- EQU24_RS07495: hypothetical protein
- EQU24_RS07675: conjugation transfer protein [Energy production and conversion]
- EQU24_RS07780: purine-binding chemotaxis protein CheW [Cell motility]
- EQU24_RS07790: response regulator [Signal transduction mechanisms]
- EQU24_RS07880: sulfite exporter TauE/SafE family protein [Function unknown]
- EQU24_RS07970: hypothetical protein
- EQU24_RS07995: IS3 family transposase [Replication, recombination and repair]
- EQU24_RS08010: DUF1566 domain-containing protein [Function unknown]
- EQU24_RS08065: type II toxin-antitoxin system VapC family toxin [Function unknown]
- EQU24_RS08090: hypothetical protein
- EQU24_RS08105: hypothetical protein
- EQU24_RS08215: addiction module protein [Function unknown]
- EQU24_RS08245: hypothetical protein [Function unknown]
- EQU24_RS08605: DUF1249 domain-containing protein [Function unknown]
- EQU24_RS08690: NADP oxidoreductase [Energy production and conversion]
- hpnR (EQU24_RS08730): hopanoid C-3 methylase HpnR [Energy production and conversion]
- EQU24_RS08830: transposase [Replication, recombination and repair]
- EQU24_RS08890: hypothetical protein
- EQU24_RS08960: hypothetical protein
- EQU24_RS09315: hypothetical protein
- EQU24_RS09400: LysR family transcriptional regulator [Inorganic ion transport and metabolism]
- EQU24_RS09445: acetylornithine transaminase [Amino acid transport and metabolism]
- carA (EQU24_RS09480): glutamine-hydrolyzing carbamoyl-phosphate synthase small subunit [Nucleotide transport and metabolism]
- EQU24_RS09515: triose-phosphate isomerase [Carbohydrate transport and metabolism]
- EQU24_RS09525
- EQU24_RS09540: hypothetical protein
- EQU24_RS09570: hypothetical protein
- EQU24_RS09585: sulfurtransferase TusA family protein [Post-translational modification, protein turnover, and chaperones]
- fabA (EQU24_RS09660): 3-hydroxyacyl-[acyl-carrier-protein] dehydratase FabA [Lipid transport and metabolism]
- rpsF (EQU24_RS09990): 30S ribosomal protein S6 [Translation, ribosomal structure and biogenesis]
- rpsR (EQU24_RS09995): 30S ribosomal protein S18 [Translation, ribosomal structure and biogenesis]
- EQU24_RS10080: Fur family transcriptional regulator [Inorganic ion transport and metabolism]
- EQU24_RS10125: hypothetical protein [Function unknown]
- EQU24_RS10140: pyrimidine/purine nucleoside phosphorylase [Function unknown]
- smpB (EQU24_RS10180): SsrA-binding protein SmpB [Translation, ribosomal structure and biogenesis]
- fae (EQU24_RS10305): formaldehyde-activating enzyme [Function unknown]
- EQU24_RS10335: TatD family deoxyribonuclease [Replication, recombination and repair]
- acpP (EQU24_RS10370): acyl carrier protein [Lipid transport and metabolism]
- folE (EQU24_RS10430): GTP cyclohydrolase I FolE [Nucleotide transport and metabolism]
- EQU24_RS10455: AAA family ATPase [Intracellular trafficking, secretion, and vesicular transport]
- EQU24_RS10705: hypothetical protein
- EQU24_RS10780
- ychF (EQU24_RS10785): redox-regulated ATPase YchF [Translation, ribosomal structure and biogenesis]
- vgrG (EQU24_RS10950): type VI secretion system tip protein VgrG [Signal transduction mechanisms]
- EQU24_RS10975: hypothetical protein [Function unknown]
- EQU24_RS11425: four helix bundle protein [Function unknown]
- grpE (EQU24_RS11550): nucleotide exchange factor GrpE [Post-translational modification, protein turnover, and chaperones]
- EQU24_RS11920: transcriptional regulator [Transcription]
- EQU24_RS11990: IS1595 family transposase [Replication, recombination and repair]
- EQU24_RS12075: 2-isopropylmalate synthase [Amino acid transport and metabolism]
- EQU24_RS12105: argininosuccinate synthase [Nucleotide transport and metabolism]
- EQU24_RS12110: GIY-YIG nuclease family protein [Replication, recombination and repair]
- EQU24_RS12115: ASCH domain-containing protein
- EQU24_RS12120: hypothetical protein
- EQU24_RS12250: 4-hydroxy-tetrahydrodipicolinate synthase [Amino acid transport and metabolism]
- queF (EQU24_RS12320): NADPH-dependent 7-cyano-7-deazaguanine reductase QueF [Function unknown]
- EQU24_RS12325: flagellar protein FhlB [Function unknown]
- EQU24_RS12425: DUF2384 domain-containing protein [Function unknown]
- treZ (EQU24_RS12445): malto-oligosyltrehalose trehalohydrolase [Carbohydrate transport and metabolism]
- queA (EQU24_RS12455): tRNA preQ1(34) S-adenosylmethionine ribosyltransferase-isomerase QueA [Nucleotide transport and metabolism]
- EQU24_RS12460
- EQU24_RS12515: hypothetical protein
- EQU24_RS12520: hypothetical protein
- EQU24_RS12640: NAD(P)/FAD-dependent oxidoreductase [Energy production and conversion]
- EQU24_RS12645: nitrate reductase [Energy production and conversion]
- EQU24_RS12735: Fis family transcriptional regulator [Transcription]
- mtnA (EQU24_RS13125): S-methyl-5-thioribose-1-phosphate isomerase [Translation, ribosomal structure and biogenesis]
- EQU24_RS13170: SRPBCC family protein [Function unknown]
- EQU24_RS13215: phosphoribosylanthranilate isomerase [Amino acid transport and metabolism]
- EQU24_RS13235: hypothetical protein
- EQU24_RS13335: hypothetical protein
- EQU24_RS13420: hypothetical protein
- EQU24_RS13640: hypothetical protein
- EQU24_RS13725: type II toxin-antitoxin system VapB family antitoxin [Transcription]
- EQU24_RS13785: BolA family transcriptional regulator [Signal transduction mechanisms]
- EQU24_RS13885: (2Fe-2S)-binding protein [Inorganic ion transport and metabolism]
- EQU24_RS13910: hypothetical protein
- EQU24_RS14105: twin transmembrane helix small protein [Function unknown]
- EQU24_RS14275: nodulation protein NfeD [Post-translational modification, protein turnover, and chaperones]
- EQU24_RS14345: ferrous iron transport protein A [Inorganic ion transport and metabolism]
- EQU24_RS14445: heme ABC transporter permease [Intracellular trafficking, secretion, and vesicular transport]
- EQU24_RS14490: hypothetical protein
- EQU24_RS14525: Crp/Fnr family transcriptional regulator [Transcription]
- EQU24_RS14545: sorbosone dehydrogenase family protein [Carbohydrate transport and metabolism]
- EQU24_RS14620: BON domain-containing protein [Function unknown]
- EQU24_RS14645: hypothetical protein
- EQU24_RS14765: hypothetical protein [Function unknown]
- infA (EQU24_RS14835): translation initiation factor IF-1 [Translation, ribosomal structure and biogenesis]
- EQU24_RS14850: NUDIX hydrolase [Nucleotide transport and metabolism]
- urtB (EQU24_RS14925): urea ABC transporter permease subunit UrtB [Intracellular trafficking, secretion, and vesicular transport]
- urtA (EQU24_RS14935): urea ABC transporter substrate-binding protein [Amino acid transport and metabolism]
- EQU24_RS14940: hypothetical protein [Function unknown]
- EQU24_RS15010: DUF2782 domain-containing protein [Function unknown]
- EQU24_RS15125
- EQU24_RS15135: hypothetical protein
- EQU24_RS15510: hypothetical protein
- EQU24_RS15665: hypothetical protein
- EQU24_RS15745: cold-shock protein [Transcription]
- EQU24_RS16225: circularly permuted type 2 ATP-grasp protein [Function unknown]
- EQU24_RS16240: hypothetical protein
- EQU24_RS16355: hypothetical protein
- EQU24_RS16360: ImmA/IrrE family metallo-endopeptidase [Replication, recombination and repair]
- EQU24_RS16370: helix-turn-helix domain-containing protein
- EQU24_RS16435: hypothetical protein
- EQU24_RS16440: WGR domain-containing protein [Function unknown]
- EQU24_RS16445: ribbon-helix-helix protein, CopG family [Transcription]
- pal (EQU24_RS16595): peptidoglycan-associated lipoprotein Pal [Cell wall/membrane/envelope biogenesis]
- flgH (EQU24_RS16815): flagellar basal body L-ring protein FlgH [Cell motility]
- flgG (EQU24_RS16820): flagellar basal-body rod protein FlgG [Cell motility]
- flgF (EQU24_RS16825): flagellar basal-body rod protein FlgF [Cell motility]
- EQU24_RS16835: flagellar hook assembly protein FlgD [Cell motility]
- flgC (EQU24_RS16840): flagellar basal body rod protein FlgC [Cell motility]
- flgB (EQU24_RS16845): flagellar basal body rod protein FlgB [Cell motility]
- flgM (EQU24_RS16865): flagellar biosynthesis anti-sigma factor FlgM [Cell motility]
- EQU24_RS16870: flagellar protein FlgN [Cell motility]
- rsxA (EQU24_RS17265): electron transport complex subunit RsxA [Energy production and conversion]
- EQU24_RS17500: catalase
- EQU24_RS17505: hypothetical protein
- EQU24_RS17625: 50S ribosomal protein L19 [Translation, ribosomal structure and biogenesis]
- EQU24_RS17665: IS4 family transposase [Replication, recombination and repair]
- groL (EQU24_RS17820): chaperonin GroEL [Post-translational modification, protein turnover, and chaperones]
- groS (EQU24_RS17825): co-chaperone GroES [Post-translational modification, protein turnover, and chaperones]
- EQU24_RS17895: acetoacetyl-CoA synthase [Function unknown]
- speE (EQU24_RS17900): polyamine aminopropyltransferase [Coenzyme transport and metabolism]
- EQU24_RS18030: peptide deformylase [Translation, ribosomal structure and biogenesis]
- rplM (EQU24_RS18060): 50S ribosomal protein L13 [Translation, ribosomal structure and biogenesis]
- rpsI (EQU24_RS18065): 30S ribosomal protein S9 [Translation, ribosomal structure and biogenesis]
- mxaB (EQU24_RS18145): response regulator transcription factor [Transcription]
- mxaD (EQU24_RS18155): SRPBCC family protein [Function unknown]
- EQU24_RS18550
- EQU24_RS18580: hypothetical protein [Replication, recombination and repair]
- EQU24_RS18790: CBS domain-containing protein [Function unknown]
- EQU24_RS18795: DUF1415 domain-containing protein [Function unknown]
- rpoZ (EQU24_RS18900): DNA-directed RNA polymerase subunit omega [Transcription]
- EQU24_RS18925: hypothetical protein
- rplU (EQU24_RS19125): 50S ribosomal protein L21 [Translation, ribosomal structure and biogenesis]
- ispB (EQU24_RS19130): octaprenyl diphosphate synthase [Coenzyme transport and metabolism]
- EQU24_RS19155: DUF2182 domain-containing protein [Function unknown]
- EQU24_RS19515: hypothetical protein
- acnA (EQU24_RS19875): aconitate hydratase AcnA [Energy production and conversion]
- EQU24_RS19995: addiction module protein [Function unknown]
- EQU24_RS20050: hypothetical protein
- EQU24_RS20250: AAA family ATPase [Replication, recombination and repair]
- EQU24_RS20335: hypothetical protein
- EQU24_RS20450: hypothetical protein
- EQU24_RS20650
- EQU24_RS20740: TIR domain-containing protein
- EQU24_RS20895: DUF2335 domain-containing protein
- rpmG (EQU24_RS21035): 50S ribosomal protein L33 [Translation, ribosomal structure and biogenesis]
- rpmB (EQU24_RS21040): 50S ribosomal protein L28 [Translation, ribosomal structure and biogenesis]
- EQU24_RS21545: cupin domain-containing protein [Function unknown]
- dhaL (EQU24_RS21640): dihydroxyacetone kinase subunit L [Function unknown]
- EQU24_RS21645: hypothetical protein
- EQU24_RS21950: sigma-70 family RNA polymerase sigma factor [Transcription]
- hflK (EQU24_RS21955): FtsH protease activity modulator HflK [Post-translational modification, protein turnover, and chaperones]
- EQU24_RS22045: cyclic nucleotide-binding domain-containing protein [Transcription]
- EQU24_RS22085: MoxR family ATPase [Function unknown]

Category: Uncharacterized
